# MP_ABNORMAL_HARDERIAN_GLAND_MORPHOLOGY

Organism: Mus musculus
Source: MSigDB 2026.2.Mm, Mammalian Phenotype Ontology

any structural anomaly of the retroocular sebaceous gland found within the orbit of mammals that possess a nictitating membrane (third eyelid); the chief products of the gland vary between different groups of vertebrates, and epithelial cells possess granules or vacuoles whose contents may be mucous, serous or lipid; in rodents, the Harderian gland is especially large and secretes lipids (by a merocrine mechanism), melatonin and porphyrins; ascribed functions include a role in lubrication and protection for the eyeball and nictitating membrane (by lipids), photoprotection (by porphyrin), photoreception (by regulation of the incidence of light on the retina), and thermoregulation (in some rodents) of the sebaceous gland located behind the eyeball that excretes fluid that facilitates movement of the nictitating membrane

Members (13):
Aldh1a3 Ctnnb1 Ece1 Fgf10 Fign Gli3 Mitf Otx1 Prlr Rab27a Rarg Rxra Vsx2

Exact source: MP:0005248
